Absence of CD8+ T cells
Homo sapiens, Human Phenotype Ontology gene annotations

Lack of detectible CD8-positive T cells

Identifier: HP:0005422
Synonyms: Absence of CD8-positive T cells
Parent terms: is a Decreased total CD8+ T cell proportion

Genes with this phenotype in their diseases (2):
- CD8A (CD8 subunit alpha): susceptibility to respiratory infections associated with CD8alpha chain mutation (OMIM:608957)
- ZAP70 (zeta chain of T cell receptor associated protein kinase 70): combined immunodeficiency due to ZAP70 deficiency (OMIM:269840, 2/2); Combined immunodeficiency due to ZAP70 deficiency (ORPHA:911, frequent)
